# 2-Aminoadipic 2-Oxoadipic Aciduria

Organism: Homo sapiens
Source: SMPDB, Enrichment Map gene sets

Genes (13):
AADAT AASS ACAT1 ALDH7A1 DHTKD1 DLD DLST ECHS1 GCDH HADH PIPOX SLC25A2 SLC7A2

Identifier: SMP0000719
